Organism: Homo sapiens
Source: Enrichr library Rare Diseases AutoRIF ARCHS4 Predictions
Set type: genes associated with a disease
Resource: https://amp.pharm.mssm.edu/geneshot/

Genes (200):
ADRM1, AHCY, ALYREF, AP3D1, APH1A, APOA5, ARMC6, ATAD3A, BAG6, BSG, C1QBP, C8A, C8B, CAD, CARM1, CBX2, CCAR2, CCDC86, CCT3, CCT7, CDC20, CDC25A, CDCA5, CERS2, CHERP,
CLUH, CTPS1, CYC1, DAZAP1, DDB1, DDOST, DDX54, DHX37, DHX9, DYNC2I2, E2F1, EEF2, EIF3B, EIF3C, EIF4G1, EIF4H, EIF5A, ENTR1, EPHB4, ERF, ESPL1, F12, FBL, FBXL19, FEN1,
FKBP4, FOXM1, FSCN1, FUS, GANAB, GATAD2A, GCN1, GEMIN4, GPS1, GRWD1, GTF3C1, H2AX, HCFC1, HDGF, HNRNPAB, HNRNPF, HNRNPL, HNRNPM, HNRNPUL1, ICMT, IFRD2, ILF3, INCENP, IPO4, ISOC2,
ITIH1, ITIH4, KHSRP, KIFC1, KPNB1, LMNB1, LMNB2, LONP1, LRRC59, LSM4, MAT1A, MBL2, MCM2, MCM3, MCM4, MCM5, MCM7, MLEC, MRPL12, MRPL37, MRPL4, MRPS34, MTHFD1, MYBBP1A, MYBL2,
NACC1, NCAPD2, NCLN, NELFB, NME2, NMT1, NOC2L, NONO, NOP14, NSUN2, NT5DC2, ORM1, PA2G4, PARP1, PDCD11, PDIA4, PDIA6, PES1, PFAS, PGAM1, PHB1, PHB2, PHRF1, PKM, PKMYT1,
PLG, PLK1, POLD1, POLR2E, POLRMT, PPIA, PPM1G, PPP1R14B, PPP4C, PPP5C, PRELID1, PRMT1, PRMT5, PRPF19, PRPF8, PRPS1, PRRC2A, PSMD2, PSMD3, PTBP1, PYCR1, RANBP1, RANGAP1, RAVER1, RCC1,
RCC2, RNF40, RPL8, RRP1B, RRP9, RRS1, SCRIB, SENP3, SERBP1, SF3A2, SGTA, SHMT1, SHMT2, SIGMAR1, SLC1A5, SLC25A10, SLC25A3, SLC27A4, SLC39A1, SLC4A2, SMARCD1, SMG5, SMPD4, SNRPA, SPINDOC,
SRM, SRRT, SSRP1, STIP1, STRN4, SURF4, THOP1, TK1, TOMM40, TRAP1, TRIM28, TUBG1, TUFM, U2AF2, UBA1, UBE2S, USP5, VARS1, VCP, WDR5, WDR77, XRCC6, YBX1, ZMYND19, ZNF598

Gene set: Zechi Ceide syndrome
